Disease: Parkinson disease 24, autosomal dominant, susceptibility to
Species: Homo sapiens
Database: GenCC gene-disease validity submissions
Identifier: MONDO:0859183

Genes (1):
- PSAP (prosaposin): limited (unknown, Labcorp Genetics (formerly Invitae)) PMID:32201884 PMID:33793763; strong (autosomal dominant, PanelApp Australia) PMID:32201884
